Organism: Danio rerio
Source: Gene Ontology annotations
Aspect: molecular function
Evidence codes: IBA biological aspect of ancestor; IEA electronic annotation

Genes annotated directly (1):
- engase: enables, IEA; IBA

GO term: mannosyl-glycoprotein endo-beta-N-acetylglucosaminidase activity
Catalysis of the endohydrolysis of the N,N'-diacetylchitobiosyl unit in high-mannose glycopeptides and glycoproteins containing the -[Man(GlcNAc)2]Asn-structure. One N-acetyl-D-glucosamine residue remains attached to the protein; the rest of the oligosaccharide is released intact.
Identifier: GO:0033925
Parent terms: is a hydrolase activity, hydrolyzing O-glycosyl compounds
